Organism: Homo sapiens
Source: DSigDB
Evidence: PubChem bioassay activity

Targets (1):
- YES1 (YES proto-oncogene 1, Src family tyrosine kinase): Potency 0.6884 uM

Compound: 356559-20-1
